PRC2 Methylates Histones And DNA R-HSA-212300
Homo sapiens, Enrichr library Reactome 2022

Set type: genes taking part in a curated pathway
Resource: https://reactome.org/download-data

Genes (42):
- H2BC3 (H2B clustered histone 3)
- PHF1 (PHD finger protein 1)
- MTF2 (metal response element binding transcription factor 2)
- H2BC13 (H2B clustered histone 13)
- DNMT3B (DNA methyltransferase 3 beta)
- H2BC26 (H2B clustered histone 26)
- H2AZ2 (H2A.Z variant histone 2)
- H2BC15 (H2B clustered histone 15)
- EED (embryonic ectoderm development)
- EZH2 (enhancer of zeste 2 polycomb repressive complex 2 subunit)
- H2BC12L (H2B clustered histone 12 like)
- H2AC19 (H2A clustered histone 19)
- H2AX (H2A.X variant histone)
- H2BC21 (H2B clustered histone 21)
- H2AC6 (H2A clustered histone 6)
- H2AB1 (H2A.B variant histone 1)
- H3C13 (H3 clustered histone 13)
- H2BC14 (H2B clustered histone 14)
- H2AJ (H2A.J histone)
- H2BC12 (H2B clustered histone 12)
- H3C7 (H3 clustered histone 7)
- H3-3B (H3.3 histone B)
- DNMT1 (DNA methyltransferase 1)
- H2AC20 (H2A clustered histone 20)
- H2AC14 (H2A clustered histone 14)
- PHF19 (PHD finger protein 19)
- H2BC5 (H2B clustered histone 5)
- RBBP7 (RB binding protein 7, chromatin remodeling factor)
- H2BC9 (H2B clustered histone 9)
- RBBP4 (RB binding protein 4, chromatin remodeling factor)
- AEBP2 (AE binding protein 2)
- SUZ12 (SUZ12 polycomb repressive complex 2 subunit)
- JARID2 (jumonji and AT-rich interaction domain containing 2)
- H2BC1 (H2B clustered histone 1)
- H2BC4 (H2B clustered histone 4)
- H4C15 (H4 clustered histone 15)
- H2BC17 (H2B clustered histone 17)
- DNMT3A (DNA methyltransferase 3 alpha)
- H2AC7 (H2A clustered histone 7)
- H2AC4 (H2A clustered histone 4)
- H2BC11 (H2B clustered histone 11)
- H2AZ1 (H2A.Z variant histone 1)
